# NAC058 binding targets

Organism: Arabidopsis thaliana
Source: Plant Cistrome DAP-seq (O'Malley et al. 2016)
Assay: DAP-seq on PCR-amplified, unmethylated leaf genomic DNA
Peaks: 6607
Target rule: peak summit from 1,000 bp upstream to 200 bp downstream of the gene start

Genes with a peak near their start (2078):
3BETAHSD/D1, 5-FCL, A/N-InvA, A7, AAC3, AARE, AATP1, ABAP1, ABC4, ABCA3, ABCA6, ABCA7, ABCA8, ABCB12, ABCB17, ABCB3, ABCC10, ABCF2, ABCG26, ABCG35, ABCI1, ABCI16, ABCI9, ACD1, ACHT3,
ACR8, ACS, ACS8, ACT9, ACYB-2, AGC1.5, AGL101, AGL103, AGL55, AGL56, AGL6, AGL80, AGL83, AGL86, AGL97, AGO3, AGO7, AGP13, AHL1, AHL19, AIG1, AIP3, AIRP1, AIRP2, AKR4C8,
AL3, AL7, ALA2, ALA3, ALDH3H1, ALG10, ALPHA DOX2, AMY1, AN, ANAC087, ANNAT4, ANX2, AO1, AO4, AOX1B, AOX2, APC1, APO1, APRR8, APX3, APX5, ARF16, ARI10, ARI16, ARI9,
ARO1, ARP2, ARV1, ASHR2, ASL1, ASN3, AT1G01170, AT1G01180, AT1G01390, AT1G01453, AT1G01630, AT1G01890, AT1G02540, AT1G02550, AT1G02570, AT1G02670, AT1G03660, AT1G03670, AT1G03740, AT1G03990, AT1G04320, AT1G04340, AT1G04380, AT1G04500, AT1G04501,
AT1G05240, AT1G05270, AT1G05340, AT1G05510, AT1G05562, AT1G05615, AT1G05700, AT1G05990, AT1G06148, AT1G06645, AT1G06923, AT1G07080, AT1G07120, AT1G07190, AT1G08040, AT1G08340, AT1G08790, AT1G09170, AT1G09176, AT1G09310, AT1G09370, AT1G09400, AT1G09410, AT1G09500, AT1G09870,
AT1G09880, AT1G09935, AT1G10050, AT1G10095, AT1G10190, AT1G10800, AT1G10810, AT1G11030, AT1G11240, AT1G11510, AT1G11520, AT1G11572, AT1G11684, AT1G11860, AT1G12510, AT1G12850, AT1G12855, AT1G13160, AT1G13200, AT1G13520, AT1G13920, AT1G14060, AT1G14270, AT1G14940, AT1G15670,
AT1G15800, AT1G15810, AT1G15860, AT1G15920, AT1G16025, AT1G16770, AT1G17160, AT1G17910, AT1G18486, AT1G18490, AT1G18960, AT1G19390, AT1G19690, AT1G20100, AT1G20110, AT1G20170, AT1G20180, AT1G20240, AT1G20520, AT1G20570, AT1G20800, AT1G20920, AT1G21140, AT1G21340, AT1G21480,
AT1G21500, AT1G21528, AT1G21529, AT1G21580, AT1G21925, AT1G21990, AT1G22470, AT1G22660, AT1G23040, AT1G23200, AT1G23250, AT1G23510, AT1G23520, AT1G23530, AT1G23560, AT1G24062, AT1G24210, AT1G24267, AT1G24420, AT1G24430, AT1G24560, AT1G24600, AT1G26200, AT1G26320, AT1G26380,
AT1G26390, AT1G26400, AT1G26410, AT1G26430, AT1G26550, AT1G26590, AT1G26650, AT1G26800, AT1G26970, AT1G27050, AT1G27260, AT1G27270, AT1G27990, AT1G28000, AT1G28040, AT1G28281, AT1G28610, AT1G28695, AT1G28700, AT1G29020, AT1G29025, AT1G29100, AT1G29465, AT1G29520, AT1G29570,
AT1G29640, AT1G29720, AT1G29880, AT1G30130, AT1G30670, AT1G30750, AT1G30755, AT1G30757, AT1G30910, AT1G31080, AT1G31390, AT1G31520, AT1G31550, AT1G31670, AT1G32140, AT1G32160, AT1G32250, AT1G32470, AT1G32860, AT1G32910, AT1G32920, AT1G33500, AT1G33530, AT1G33670, AT1G33710,
AT1G33890, AT1G33925, AT1G34050, AT1G34420, AT1G34490, AT1G35330, AT1G35420, AT1G36070, AT1G38790, AT1G42120, AT1G42980, AT1G43005, AT1G43010, AT1G43600, AT1G43630, AT1G43665, AT1G43666, AT1G44180, AT1G45243, AT1G47280, AT1G47680, AT1G47800, AT1G48400, AT1G48510, AT1G48970,
AT1G49110, AT1G49250, AT1G49280, AT1G49350, AT1G49390, AT1G49610, AT1G49730, AT1G49800, AT1G49900, AT1G50070, AT1G50110, AT1G50120, AT1G50180, AT1G50440, AT1G50575, AT1G50580, AT1G50680, AT1G50690, AT1G50740, AT1G50870, AT1G51130, AT1G51650, AT1G51840, AT1G52430, AT1G52450,
AT1G52460, AT1G52490, AT1G52550, AT1G52615, AT1G52618, AT1G53060, AT1G53180, AT1G53540, AT1G53541, AT1G53542, AT1G53543, AT1G53550, AT1G53625, AT1G53660, AT1G53780, AT1G53785, AT1G53815, AT1G53820, AT1G53930, AT1G54220, AT1G54230, AT1G54590, AT1G54720, AT1G55210, AT1G55450,
AT1G55460, AT1G55590, AT1G55615, AT1G55660, AT1G55830, AT1G56045, AT1G56380, AT1G56400, AT1G57565, AT1G57720, AT1G58037, AT1G58120, AT1G58122, AT1G58170, AT1G58602, AT1G59725, AT1G60240, AT1G60505, AT1G60680, AT1G60750, AT1G61440, AT1G61450, AT1G61470, AT1G61610, AT1G61688,
AT1G61880, AT1G62170, AT1G62190, AT1G62320, AT1G62680, AT1G62690, AT1G62820, AT1G62981, AT1G63100, AT1G63340, AT1G63530, AT1G63535, AT1G63540, AT1G63560, AT1G64010, AT1G64020, AT1G64050, AT1G64107, AT1G64320, AT1G64380, AT1G64460, AT1G64800, AT1G64910, AT1G64920, AT1G65120,
AT1G65130, AT1G65140, AT1G65150, AT1G65170, AT1G65570, AT1G66130, AT1G66430, AT1G66930, AT1G66940, AT1G67000, AT1G67520, AT1G67855, AT1G67856, AT1G68526, AT1G68730, AT1G69480, AT1G69630, AT1G69730, AT1G69860, AT1G70030, AT1G70250, AT1G70380, AT1G70550, AT1G71940, AT1G72290,
AT1G72420, AT1G72580, AT1G72590, AT1G72620, AT1G72760, AT1G73040, AT1G73340, AT1G73480, AT1G73630, AT1G73650, AT1G73710, AT1G73780, AT1G73850, AT1G73875, AT1G74410, AT1G74610, AT1G74620, AT1G74820, AT1G74870, AT1G74875, AT1G74910, AT1G75090, AT1G75200, AT1G76010, AT1G76370,
AT1G76892, AT1G77730, AT1G77932, AT1G78520, AT1G78720, AT1G78820, AT1G78860, AT1G78940, AT1G78990, AT1G79150, AT1G79390, AT1G79480, AT1G79640, AT1G80150, AT1G80230, AT1G80245, AT1G80320, AT1G80470, AT1G80930, AT1G80940, AT2G01023, AT2G01920, AT2G02660, AT2G02720, AT2G02890,
AT2G02900, AT2G02970, AT2G03250, AT2G03460, AT2G03610, AT2G03850, AT2G05330, AT2G05360, AT2G07213, AT2G08986, AT2G10560, AT2G12646, AT2G14500, AT2G15128, AT2G15130, AT2G15325, AT2G15345, AT2G15640, AT2G15710, AT2G16300, AT2G16405, AT2G16450, AT2G16460, AT2G17710, AT2G17740,
AT2G18193, AT2G18330, AT2G18370, AT2G18860, AT2G18917, AT2G19410, AT2G19630, AT2G19920, AT2G20110, AT2G20360, AT2G20760, AT2G20805, AT2G20820, AT2G20970, AT2G21210, AT2G21220, AT2G21250, AT2G21380, AT2G21510, AT2G21550, AT2G21760, AT2G21780, AT2G21920, AT2G22070, AT2G22270,
AT2G22520, AT2G22650, AT2G22660, AT2G23100, AT2G23110, AT2G23270, AT2G23390, AT2G23400, AT2G23690, AT2G24310, AT2G24370, AT2G24380, AT2G24390, AT2G24410, AT2G24420, AT2G24440, AT2G24513, AT2G24550, AT2G25500, AT2G25510, AT2G25735, AT2G26100, AT2G26440, AT2G26470, AT2G26490,
AT2G26692, AT2G27060, AT2G27090, AT2G27505, AT2G27520, AT2G28270, AT2G29020, AT2G29040, AT2G29220, AT2G29250, AT2G29300, AT2G29360, AT2G29452, AT2G29790, AT2G29800, AT2G29820, AT2G29930, AT2G30505, AT2G30540, AT2G30550, AT2G30766, AT2G30942, AT2G30984, AT2G31335, AT2G31345,
AT2G31410, AT2G31460, AT2G31550, AT2G31560, AT2G31725, AT2G31862, AT2G31990, AT2G32050, AT2G32130, AT2G32520, AT2G32600, AT2G33300, AT2G33655, AT2G33710, AT2G33735, AT2G33815, AT2G33855, AT2G34010, AT2G34030, AT2G34355, AT2G34380, AT2G34480, AT2G34540, AT2G34890, AT2G35070,
AT2G35215, AT2G35420, AT2G35430, AT2G35605, AT2G35945, AT2G36430, AT2G36540, AT2G36854, AT2G37470, AT2G37660, AT2G37670, AT2G37800, AT2G38150, AT2G38790, AT2G38823, AT2G38900, AT2G39020, AT2G39320, AT2G39920, AT2G40230, AT2G40450, AT2G41150, AT2G41170, AT2G41178, AT2G41231,
AT2G41330, AT2G41415, AT2G41445, AT2G41473, AT2G42180, AT2G42190, AT2G42450, AT2G42480, AT2G42485, AT2G42520, AT2G42750, AT2G42910, AT2G43730, AT2G43960, AT2G44360, AT2G44390, AT2G44400, AT2G44925, AT2G45406, AT2G45720, AT2G45920, AT2G46170, AT2G47560, AT2G47880, AT2G48080,
AT3G01190, AT3G01202, AT3G01322, AT3G01324, AT3G01450, AT3G02100, AT3G02280, AT3G02590, AT3G02650, AT3G02670, AT3G03270, AT3G03405, AT3G03510, AT3G03845, AT3G03847, AT3G03852, AT3G04150, AT3G04180, AT3G04181, AT3G04200, AT3G04330, AT3G04590, AT3G04600, AT3G05060, AT3G05150,
AT3G05260, AT3G05327, AT3G05350, AT3G05741, AT3G05746, AT3G05905, AT3G05950, AT3G06220, AT3G06460, AT3G06640, AT3G06880, AT3G06890, AT3G07070, AT3G07115, AT3G07150, AT3G07570, AT3G07820, AT3G07830, AT3G08610, AT3G08620, AT3G08740, AT3G09160, AT3G09540, AT3G09550, AT3G09850,
AT3G09860, AT3G10320, AT3G10350, AT3G10430, AT3G10440, AT3G10580, AT3G10585, AT3G10590, AT3G10680, AT3G11280, AT3G11350, AT3G11380, AT3G11415, AT3G11560, AT3G11770, AT3G11780, AT3G11800, AT3G12190, AT3G12420, AT3G12540, AT3G12850, AT3G12860, AT3G12950, AT3G13010, AT3G13845,
AT3G14250, AT3G14470, AT3G14855, AT3G15040, AT3G15140, AT3G15290, AT3G15536, AT3G15770, AT3G15960, AT3G16175, AT3G16350, AT3G16510, AT3G16851, AT3G17265, AT3G17530, AT3G17670, AT3G18120, AT3G18170, AT3G18180, AT3G18670, AT3G18680, AT3G18957, AT3G18960, AT3G19085, AT3G19235,
AT3G19320, AT3G19330, AT3G19430, AT3G19480, AT3G19508, AT3G19610, AT3G19790, AT3G20200, AT3G20220, AT3G20680, AT3G20850, AT3G20978, AT3G21338, AT3G21570, AT3G21590, AT3G21781, AT3G22072, AT3G22440, AT3G22968, AT3G22970, AT3G23060, AT3G23175, AT3G23255, AT3G23350, AT3G23390,
AT3G23740, AT3G24210, AT3G24250, AT3G24260, AT3G24570, AT3G24580, AT3G25221, AT3G25550, AT3G25590, AT3G25840, AT3G26040, AT3G26440, AT3G26880, AT3G26990, AT3G27030, AT3G27110, AT3G27860, AT3G27865, AT3G28270, AT3G28460, AT3G28510, AT3G28570, AT3G28610, AT3G28790, AT3G28950,
AT3G29300, AT3G29340, AT3G30705, AT3G41761, AT3G41979, AT3G42180, AT3G42770, AT3G43623, AT3G43750, AT3G43910, AT3G43940, AT3G43950, AT3G44006, AT3G44100, AT3G44400, AT3G44510, AT3G44620, AT3G44780, AT3G45040, AT3G45210, AT3G45220, AT3G45310, AT3G45320, AT3G45330, AT3G45390,
AT3G45540, AT3G45680, AT3G45730, AT3G45740, AT3G45760, AT3G45965, AT3G46050, AT3G46260, AT3G46630, AT3G46690, AT3G46700, AT3G46800, AT3G46870, AT3G46890, AT3G46901, AT3G47180, AT3G47660, AT3G48020, AT3G48180, AT3G48210, AT3G48390, AT3G48450, AT3G48790, AT3G49051, AT3G49055,
AT3G49305, AT3G49970, AT3G50030, AT3G50270, AT3G50290, AT3G50400, AT3G50674, AT3G50751, AT3G50910, AT3G50990, AT3G51090, AT3G51320, AT3G51325, AT3G51360, AT3G51670, AT3G51690, AT3G52260, AT3G52345, AT3G52350, AT3G52460, AT3G52565, AT3G52570, AT3G52760, AT3G53040, AT3G53190,
AT3G53310, AT3G53320, AT3G53365, AT3G53490, AT3G53550, AT3G53650, AT3G53940, AT3G53980, AT3G54000, AT3G54290, AT3G54410, AT3G54520, AT3G55190, AT3G55550, AT3G55890, AT3G56230, AT3G56330, AT3G56350, AT3G56360, AT3G56410, AT3G56510, AT3G56930, AT3G57680, AT3G57790, AT3G57950,
AT3G57960, AT3G58020, AT3G58210, AT3G58220, AT3G58250, AT3G58270, AT3G58400, AT3G58420, AT3G58440, AT3G58450, AT3G58550, AT3G58820, AT3G58877, AT3G59110, AT3G59170, AT3G59240, AT3G59840, AT3G60050, AT3G60110, AT3G60560, AT3G60760, AT3G60960, AT3G61035, AT3G61290, AT3G61300,
AT3G61720, AT3G62310, AT3G62730, AT3G62780, AT3G62850, AT3G63003, AT3G63006, AT3G63290, AT3G63320, AT3G63360, AT3G63380, AT4G00560, AT4G00600, AT4G00780, AT4G00893, AT4G01023, AT4G01030, AT4G01130, AT4G01535, AT4G01610, AT4G01640, AT4G01760, AT4G02760, AT4G02870, AT4G03200,
AT4G03290, AT4G03370, AT4G03630, AT4G04090, AT4G04404, AT4G04690, AT4G04957, AT4G04980, AT4G05240, AT4G05260, AT4G05265, AT4G05270, AT4G05310, AT4G05380, AT4G05430, AT4G05494, AT4G07670, AT4G08280, AT4G08730, AT4G08740, AT4G09100, AT4G09120, AT4G09130, AT4G09300, AT4G09440,
AT4G09690, AT4G09940, AT4G09970, AT4G10010, AT4G10360, AT4G10507, AT4G10820, AT4G10860, AT4G10955, AT4G11170, AT4G11680, AT4G11690, AT4G11700, AT4G11910, AT4G11970, AT4G12065, AT4G12190, AT4G13100, AT4G13530, AT4G13680, AT4G13840, AT4G14225, AT4G14276, AT4G14530, AT4G14615,
AT4G14730, AT4G14990, AT4G15040, AT4G15050, AT4G16050, AT4G16235, AT4G16355, AT4G16720, AT4G16745, AT4G16920, AT4G16930, AT4G17270, AT4G17713, AT4G17780, AT4G17830, AT4G17940, AT4G17990, AT4G18100, AT4G18540, AT4G19580, AT4G19770, AT4G19800, AT4G19820, AT4G19830, AT4G20250,
AT4G20330, AT4G20340, AT4G20430, AT4G21240, AT4G21250, AT4G21260, AT4G22265, AT4G22305, AT4G22310, AT4G23330, AT4G23360, AT4G23460, AT4G23470, AT4G23510, AT4G23580, AT4G23900, AT4G24170, AT4G24300, AT4G24310, AT4G24440, AT4G24910, AT4G25020, AT4G25070, AT4G25315, AT4G25320,
AT4G25580, AT4G25740, AT4G26170, AT4G26288, AT4G26370, AT4G26375, AT4G26380, AT4G26480, AT4G26830, AT4G27050, AT4G27120, AT4G27652, AT4G27660, AT4G27900, AT4G28020, AT4G28150, AT4G28160, AT4G28200, AT4G28330, AT4G28370, AT4G28430, AT4G28460, AT4G28790, AT4G29030, AT4G29110,
AT4G29560, AT4G29630, AT4G29640, AT4G29710, AT4G29905, AT4G29970, AT4G30030, AT4G30050, AT4G30240, AT4G30310, AT4G30670, AT4G30872, AT4G31070, AT4G31170, AT4G31240, AT4G31248, AT4G31330, AT4G31460, AT4G31520, AT4G31530, AT4G31620, AT4G32080, AT4G32440, AT4G32785, AT4G32790,
AT4G32800, AT4G32960, AT4G33150, AT4G33490, AT4G33720, AT4G33820, AT4G33840, AT4G33970, AT4G34170, AT4G34215, AT4G34220, AT4G34380, AT4G34730, AT4G34930, AT4G35110, AT4G35500, AT4G35670, AT4G36420, AT4G36610, AT4G36790, AT4G37409, AT4G37420, AT4G37510, AT4G37710, AT4G37900,
AT4G38552, AT4G38560, AT4G38780, AT4G38781, AT4G38790, AT4G38825, AT4G38870, AT4G39020, AT4G39290, AT4G39300, AT4G39345, AT4G39530, AT4G39670, AT4G39810, AT5G01030, AT5G01070, AT5G02170, AT5G02180, AT5G02385, AT5G02502, AT5G02505, AT5G02510, AT5G02570, AT5G03480, AT5G03490,
AT5G03620, AT5G03668, AT5G03944, AT5G04000, AT5G04030, AT5G04267, AT5G04350, AT5G05420, AT5G05750, AT5G05880, AT5G05900, AT5G06120, AT5G06190, AT5G07090, AT5G07475, AT5G07600, AT5G07610, AT5G07960, AT5G08250, AT5G09560, AT5G09770, AT5G09940, AT5G10340, AT5G10580, AT5G10620,
AT5G10660, AT5G10730, AT5G10770, AT5G11820, AT5G11830, AT5G11990, AT5G12100, AT5G13140, AT5G13380, AT5G13810, AT5G14011, AT5G14110, AT5G14470, AT5G14602, AT5G14890, AT5G14980, AT5G14990, AT5G14995, AT5G15000, AT5G15570, AT5G16090, AT5G16285, AT5G16286, AT5G16330, AT5G16360,
AT5G16420, AT5G16920, AT5G17130, AT5G17830, AT5G17847, AT5G17850, AT5G17980, AT5G18030, AT5G18090, AT5G18160, AT5G18420, AT5G18540, AT5G18610, AT5G18661, AT5G18850, AT5G18910, AT5G18920, AT5G19150, AT5G19170, AT5G19870, AT5G20030, AT5G20940, AT5G21080, AT5G22160, AT5G22190,
AT5G22355, AT5G22440, AT5G22670, AT5G22850, AT5G23170, AT5G23390, AT5G23405, AT5G23520, AT5G23710, AT5G24000, AT5G24010, AT5G24040, AT5G24080, AT5G24570, AT5G24750, AT5G24840, AT5G24879, AT5G24880, AT5G24940, AT5G25040, AT5G25320, AT5G25330, AT5G25340, AT5G25420, AT5G25430,
AT5G25840, AT5G25930, AT5G26100, AT5G26114, AT5G26130, AT5G26300, AT5G27010, AT5G27110, AT5G27120, AT5G27310, AT5G28190, AT5G28320, AT5G33370, AT5G35603, AT5G35610, AT5G35660, AT5G35950, AT5G36260, AT5G37050, AT5G37140, AT5G37160, AT5G37210, AT5G37220, AT5G37320, AT5G37970,
AT5G38250, AT5G38270, AT5G38386, AT5G38390, AT5G38490, AT5G38610, AT5G38940, AT5G39010, AT5G39230, AT5G39390, AT5G40180, AT5G40300, AT5G40690, AT5G40720, AT5G41740, AT5G41765, AT5G41774, AT5G41780, AT5G42010, AT5G42050, AT5G42053, AT5G42203, AT5G42410, AT5G42460, AT5G42490,
AT5G42510, AT5G42655, AT5G42850, AT5G42895, AT5G43390, AT5G43450, AT5G43455, AT5G43460, AT5G44345, AT5G44360, AT5G44375, AT5G44390, AT5G44550, AT5G44630, AT5G44960, AT5G44990, AT5G45200, AT5G45530, AT5G46060, AT5G46105, AT5G46490, AT5G46530, AT5G46680, AT5G46780, AT5G47440,
AT5G48060, AT5G48205, AT5G48210, AT5G48510, AT5G48690, AT5G48710, AT5G49280, AT5G49350, AT5G49640, AT5G50230, AT5G50890, AT5G51110, AT5G51140, AT5G51260, AT5G51530, AT5G51540, AT5G52270, AT5G52280, AT5G52330, AT5G52420, AT5G52480, AT5G52490, AT5G52780, AT5G52880, AT5G52901,
AT5G53340, AT5G53451, AT5G53490, AT5G53540, AT5G53635, AT5G53640, AT5G53650, AT5G53680, AT5G53690, AT5G53700, AT5G53770, AT5G53960, AT5G54010, AT5G54062, AT5G54130, AT5G54375, AT5G54820, AT5G54930, AT5G55055, AT5G55060, AT5G55070, AT5G55270, AT5G55350, AT5G55840, AT5G56520,
AT5G56790, AT5G56820, AT5G57060, AT5G57345, AT5G57510, AT5G57720, AT5G57730, AT5G57760, AT5G57910, AT5G58412, AT5G58570, AT5G58575, AT5G59050, AT5G59055, AT5G59540, AT5G60060, AT5G60070, AT5G60080, AT5G60310, AT5G60350, AT5G60520, AT5G60580, AT5G60610, AT5G60730, AT5G61110,
AT5G61220, AT5G61390, AT5G61400, AT5G61510, AT5G61630, AT5G61890, AT5G62140, AT5G62840, AT5G62970, AT5G63690, AT5G64190, AT5G64230, AT5G64500, AT5G64640, AT5G64780, AT5G64980, AT5G65130, AT5G65240, AT5G65305, AT5G65533, AT5G65535, AT5G65540, AT5G65980, AT5G66070, AT5G67385,
AT5G67540, AT5G67640, ATBETAFRUCT4, ATBRXL2, ATCHX5, ATL1F, ATL63, ATLIG4, AtMT4a, ATNTH1, ATR, B73, BAG2, BAP2, BASL, BCAT-1, BCAT-2, BCS1, BG3, BGAL17, BGLU46, BHLH100, BHLH101, BIP3, BIR6,
BLH11, BOR5, BPC6, BPS3, BRH1, BRXL1, BT1, BUB3.1, BUB3.2, BZIP49, bZIP68, C2, CA2, CAL, CAP1, CASP4, CASP5, CAT1, CAT3, CAX1, CAX6, CB5-C, CBSX3, CCD8, CCL,
CDG1, CDKC;1, CDL1, CEN2, CEP1, CEP3, CESA5, CFM3A, ChiC, CHLM, CHX14, CHX2, CIP1, CIPK12, CIPK13, CIPK17, CIPK18, CIPK19, CKS, CLE10, CLE12, CLE26, CLE9, CLL1, CLPR4,
CLPX, CNGC15, CNGC16, COBL10, cpHsc70-1, CPK16, CPK17, CPK18, CPK20, CPK22, CPK26, CPK29, CPK31, CPK34, CPK5, CPT, cPT5, cPT9, CRD1, CRF7, CRF8, CRK12, CRK16, CRK2, CRK26,
CRK27, CRK30, CRK36, CRK7, CRK8, CSD3, CSLB01, CSLB02, CSLB03, CUC1, CYC1BAT, CYCA3;3, CYCD7;1, CYP704A1, CYP704B1, CYP705A25, CYP710A1, CYP710A3, CYP718, CYP71B34, CYP71B38, CYP71B9, CYP76C2, CYP76C4, CYP78A6,
CYP86C1, CYP86C2, CYP86C3, CYP86C4, CYP89A2, CYP93D1, CYP94B3, CYP94D2, CYP96A1, CYP96A14P, CYP96A15, CYP96A2, CYP96A5, DAZ2, DBE1, DBR1, DCAF1, DCL4, DES-1-LIKE, DFO, DG1, DGAT3, DIN10, DJ1A, DLAH,
DML1, DOX1, DPB, DPD1, DPE1, DRG1, DRP4A, DRT112, DWF5, EBS3, EC1.2, ECHIA, EDA1, EDA30, EDA36, EIR1, ELF3, ELIP2, ELM1, ELP1, EMB1270, emb1381, EMB1467, EMB2217, EMB2271,
EMB2423, emb2731, emb2742, EMB2758, EMB3006, ENA, ENO1, ENODL20, ENODL3, ENODL4, EPR1, ERF2, ERL1, ERO1, ERS2, ESL1, ESP, ESP1, ETG1, EXO70C2, EXO70G2, EXO70H1, EXO70H6, EXPA10, EXPA11,
EXPA8, FAB1B, FACT, FAD5, FAP3, FBW2, FH3, FHY1, FIP2, FKBP13, FLA21, FLD, FLS5, FOP1, FUT11, FZR3, G18F, G3Pp2, GAD5, GAE3, GAE5, GAMMA-VPE, GATA19, GATA23, GAUT12,
GAUT14, GAUT2, GB2, GBF2, GCL2, GCT, GER1, GEX1, GFAT, GGPS2, GGPS3, GH9B13, GH9B16, GIP2, GL2, GLIP1, GLR2.3, GLR2.4, GLR2.9, GLTP1, GME, GNA1, GNL1, GPAT2, GRF8,
GRH1, GRP19, GRP2B, GSO1, GSTF12, GSTF4, GSTF7, GSTU14, GSTU2, GSTU7, GTE3, GTR2, GulLO7, GUT15, HA8, HAC12, HAC2, HAL3A, HB16, HB2, HBT, HCF173, HDA2, HDG7, HEMA2,
HEMA3, HEMB1, hemf2, HGO, HIR1, HIR2, HIS1-3, HKT1, HLS1, HMA2, HO4, HOG1, HR4, HSL1, HVA22J, IAA18, IAA29, IAA31, IAA33, ICK1, IDH-IV, ILL5, ILR1, INP1, IPT2,
IQD10, iqd2, ISA1, KAT1, KCS19, KLCR1, KNATM, KPL, KT1, LAP3, LBD5, LCR2, LCR32, LCR38, LCR54, LCR76, LCV2, LEA3, LIG6, LIN2, LpxD1, LpxD2, LrgB, LRX1, LTL1,
LUL2, MAMI, MAP2B, MAP65-2, MAP65-9, MBD9, MC5, MC6, MC9, MCCA, MEB1, MEE69, MES10, MES15, MGD1, MGP4, MIF3, MIOX2, MIR156h, MIR158b, MIR163, MIR164a, MIR2111a, MIR2111b, MIR399c,
MIR416, MIR822, MIR842, MIR846, MIR847, MKK8, ML3, MLO13, MLO14, MMH-1, MO1, MOP10, MPK16, MPK20, MRH6, MS2, MSL4, MT1C, MTM1, MTP11, MTPB1, MYB120, MYB14, MYB16, MYB40,
MYB49, MYB64, MYB83, MYB85, MYC3, NAC003, NAC006, NAC010, NAC017, NAC024, NAC041, NAC046, NAC052, NAC073, NAC083, NAC088, NAC090, NAC094, NACA5, NADK1, NAMT1, NAP1;4, NAP7, NAT7, NDB3,
NF-YA6, NF-YA8, NF-YB3, NF-YB5, NF-YB8, NFD4, NFD5, NHL3, NIC2, NIC3, NIP1;2, NMT1, NPC4, NRPD1A, NRPD1B, NRT1.7, NTL, NUDT8, NYC1, OFP17, OFP3, OFP4, OFP8, OPR2, OPT5,
ORP3B, ORP4C, OTP86, p24beta2, PAB1, PANC, PAP1, PAP28, PAP6, PARP1, PBA1, PBB1, PCAP1, PCL1, PD1, PDE337, PDH-E1 BETA, PDIL2-2, PDK1, PDLP8, PER64, PERK11, PEX11A, PFS2, PHB5,
PHB7, PHE1, PHOT1, PHS1, PHT4;2, PHYC, PIF7, PIMT2, PIN1, PIPK11, PKS1, PKT4, PLDALPHA3, PLL5, PLSP1, PMSR1, PMT1, PMT2, POLGAMMA1, PPa5, PPH, PPR336, PQL3, PR4, PRA1.A1,
PRA1.B4, PRA7, PRA8, PRK5, PRMT10, PRP4, PRXCA, PS2, PSAH2, PSF2, PTEN1, PTR5, PUB15, PUM21, PUM22, PUP1, PUP16, PUP6, PUP7, PUT1, PWD, PYD1, PYD4, PYL3, PYL7,
QUA1, RABA1d, RABB1a, RALFL19, RALFL20, RBL4, RBOHB, RCAR1, RCF3, RDUF1, REM1, REM22, RFC1, RGP3, RHS14, RIC5, RKD2, RKD4, RL5, RLM1, RLP20, RLP30, RLP36, RLP4, RLP50,
RLP54, RLP55, ROPGEF10, ROPGEF8, ROPGEF9, RPL24A, RPN12b, RPP13, RPS5, RR17, RR20, RTM2, RTM3, RUG3, RUP1, SAE1A, SAL2, SAMBA, SAP7, SARA1A, SAUR20, SAUR26, SAUR28, SAUR29, SBP2,
SBTI1.1, SCE1, SCP2, scpl28, scpl29, scpl36, SCRL23, SCRL27, SDG21, SDG4, SDH1-2, SDP1, SE, SEC15A, SEC8, SEF, SFH12, SGR2, SHH1, SIP2, SIP4, SK10, SK13, SK19, SK21,
SK42, SKIP1, SKIP3, SKL1, sks10, SLK2, SMAP2, SmD3, SMP1, SNC1, SNOR105, SNRK2-8, SP1L5, SPL5, SPPL5, SPT, SQS2, SRC2, SRO3, SRP2, STN1, STO, STP6, SUC9, SUMO1,
SYP131, TAF11b, TASIR-ARF, TBL13, TBL19, TBP1, TED4, TET13, THH1, TIL, TIM17-1, TOP1BETA, TPPH, TPR12, TPR13, TPS02, TPS10, TRFL4, TRM6, TRP1, TRXF2, TSA1, TSD2, TSO1, TT10,
TT16, TTL4, TUB4, U2.3, U6-29, UBC30, UBP18, UGD2, UGE3, UGE5, UGLYAH, UGT73C6, UGT74B1, UGT76C1, UGT76D1, UKL5, UMAMIT20, UMAMIT25, UNE1, UNE14, UNE9, UPS1, URH2, UTr7, UXS3,
UXS5, VAT1, VDD, VEL1, WAK3, WAK5, WHY1, WHY3, WIH3, WOX10, WRKY14, WRKY25, WRKY26, WRKY58, WRKY75, XGD1, XIE, XIP1, XRCC3, XTH13, XTH17, XTH18, XTH19, XYLT, YSL2,
YUC8, ZF2, ZIP4

Family: NAC
Product: NAC domain containing protein 58
GEO sample: GSM1925557
